Organism: Drosophila melanogaster
Source: FlyEnrichr library GO Biological Process GeneRIF
Set type: genes linked to the term through PubMed papers that mention both

Genes (15):
192347, AANATL2, AANATL7, Acsl, bgm, speck, Desat1, DIP2, dpp, hll, mAcon1, Nap1, Scsalpha1, wat, whd

Set: fatty-acyl-CoA biosynthetic process (GO:0046949)
